Gene-disease associations from all sources, text mining included, DisGeNET
Organism: Homo sapiens

Hallucinations, Kinesthetic: HOMER1
Hallucinations, Mood Congruent: HOMER1
Hallucinations, Mood Incongruent: HOMER1
Hallucinations, Olfactory: HOMER1, DTNBP1
Hallucinations, Organic: HOMER1
Hallucinations, Reflex: HOMER1
Hallucinations, Sensory: HOMER1
Hallucinations, Somatic: HOMER1
Hallucinations, Tactile: HOMER1, CYP2B6
Hallucinations, Visual, Formed: HOMER1
Hallucinations, Visual, Unformed: HOMER1
Hallucinogen Persisting Perception Disorder: DNASE1L3
Hallucinosis: HTR2C
Hallux Rigidus: SLC40A1
Hallux Varus: FBN1, FGFR1, FGFR2, HOXA13
Hallux valgus interphalangeus: HOXA13
Halothane Hepatitis: GPT, CYP2E1, HLA-A
Hamartoma of Mature Cardiac Myocytes: SMUG1
Hamartoma of lung: SDHB, HMGA2, SMUG1
Hamartoma of skin: PTEN
Hamartomatous polyp: MSH6, COX2, PTGS2, MTCO2P12
Hamartomatous polyp of stomach: PTCH1, PTCH2, SUFU
Hamster Cholangiocarcinoma: OSBPL8
Hamster Fibrosarcoma: TGM2
Hamster Melanoma: ABCA1, HIF1A, HEATR6
Hand foot uterus syndrome: HOXA13, HOTTIP, HOXD13, HOXA@
Hand monodactyly: BHLHA9
Hand pain: CLU, CRP, GNAQ, CMC1
Hand-wringing: MECP2
Handgrip myotonia: ACTA1, CLCN1, HINT1, SCN4A
Hantavirus Pulmonary Syndrome: IL4
Hard Palate Squamous Cell Carcinoma: GJB2
Hard drusen: AMD1, AMD1P2, APOE, MMP2
Harderoporphyria: CPOX, CPO, COX8A, COX5A
Harding ataxia: FXN, PDYN
Harlequin type ichthyosis: ABCA12, CST6, PIGA, PRSS8, SNHG31
Harmful use of ketamine: HCRT, POMC
Harvest mite infestation: PDR
Hawkinsinuria: HPD, HPPD
Hb E beta zero thalassemia: HBA1, HBA2
